# regulation of cellular response to X-ray

Organism: Bos taurus
Source: Gene Ontology annotations
Aspect: biological process
Evidence codes: ISS sequence or structural similarity

Any process that modulates the frequency, rate or extent of cellular response to X-ray.

Genes annotated directly (1):
- GATA3 (GATA binding protein 3): involved in, ISS

Identifier: GO:2000683
Synonyms: regulation of cellular response to X-ray radiation stimulus
Parent terms: is a regulation of response to stimulus; is a regulation of cellular process
Regulates: regulates cellular response to X-ray
